AKAP1 (Homo sapiens): relations recorded in MSigDB transcription factor motif sets

AKAP1 has its expression controlled by ARNT; BACH1; BACH2; ESRRA; FOXO4; JUN; LEF1; MAX; MEF2A; MYC; RFX1; STAT5A; STAT6; TCF3; TCF4.